Cell type: Microglial cell, Embryonic brain
Species: Homo sapiens
Database: CellMarker 2.0
Cell Ontology: CL:0000129
Papers: Interneuron origin and molecular diversity in the human fetal brain. Nature neuroscience 2021 (PMID 34737447)
Tissue: Embryonic brain
Condition: normal

Marker genes (1):
- SPP1 (secreted phosphoprotein 1): experiment (PMID 34737447)
